cortical granule
Homo sapiens, Harmonizome dataset COMPARTMENTS Text-mining Protein Localization Evidence Scores

A secretory vesicle that is stored under the cell membrane of an egg. These vesicles fuse with the egg plasma membrane as part of egg activation and are part of the block to polyspermy. (Gene Ontology, GO_0060473)

Set type: cellular component
Association: protein-cellular component associations from automated text-mining of biomedical literature
Measurement: association by text-mining

Genes (96):
- ZP2 (zona pellucida glycoprotein 2)
- ASTL (astacin like metalloendopeptidase)
- ZP3 (zona pellucida glycoprotein 3)
- ZP1 (zona pellucida glycoprotein 1)
- ZP4 (zona pellucida glycoprotein 4)
- ITLN2 (intelectin 2)
- ABL2 (ABL proto-oncogene 2, non-receptor tyrosine kinase)
- KLK11 (kallikrein related peptidase 11)
- CBARP (CACN subunit beta associated regulatory protein)
- FES (FES proto-oncogene, tyrosine kinase)
- VAPA (VAMP associated protein A)
- PADI6 (peptidyl arginine deiminase 6)
- RPH3A (rabphilin 3A)
- DNMBP (dynamin binding protein)
- ST8SIA6 (ST8 alpha-N-acetyl-neuraminide alpha-2,8-sialyltransferase 6)
- FETUB (fetuin B)
- ZFYVE26 (zinc finger FYVE-type containing 26)
- CCNB2 (cyclin B2)
- GDF9 (growth differentiation factor 9)
- MYLK2 (myosin light chain kinase 2)
- JMY (junction mediating and regulatory protein, p53 cofactor)
- NPM2 (nucleophosmin/nucleoplasmin 2)
- UAP1 (UDP-N-acetylglucosamine pyrophosphorylase 1)
- PPBPP1 (pro-platelet basic protein pseudogene 1)
- SLC2A4 (solute carrier family 2 member 4)
- ITLN1 (intelectin 1)
- CALM2 (calmodulin 2)
- CALM3 (calmodulin 3)
- CALM1 (calmodulin 1)
- DNAJC5 (DnaJ heat shock protein family (Hsp40) member C5)
- FBXO43 (F-box protein 43)
- NACA3P (NACA family member 3, pseudogene)
- TREX1 (three prime repair exonuclease 1)
- ARPC2 (actin related protein 2/3 complex subunit 2)
- OVGP1 (oviductal glycoprotein 1)
- SRI (sorcin)
- PLVAP (plasmalemma vesicle associated protein)
- SMR3B (submaxillary gland androgen regulated protein 3B)
- UCHL3 (ubiquitin C-terminal hydrolase L3)
- AKAP8 (A-kinase anchoring protein 8)
- RAB11B (RAB11B, member RAS oncogene family)
- PLCZ1 (phospholipase C zeta 1)
- RAB3C (RAB3C, member RAS oncogene family)
- LRP5 (LDL receptor related protein 5)
- ING3 (inhibitor of growth family member 3)
- CALR (calreticulin)
- SHC1 (SHC adaptor protein 1)
- COL11A2P1 (collagen type XI alpha 2 pseudogene 1)
- COL11A1 (collagen type XI alpha 1 chain)
- PICALM (phosphatidylinositol binding clathrin assembly protein)
- CTSZ (cathepsin Z)
- CAMK4 (calcium/calmodulin dependent protein kinase IV)
- CDC42 (cell division cycle 42)
- ARPC3 (actin related protein 2/3 complex subunit 3)
- MYLK (myosin light chain kinase)
- RAB43 (RAB43, member RAS oncogene family)
- SLC25A16 (solute carrier family 25 member 16)
- ADAM2 (ADAM metallopeptidase domain 2)
- ACP3 (acid phosphatase 3)
- LDLR (low density lipoprotein receptor)
- PTPRN (protein tyrosine phosphatase receptor type N)
- MAPK3 (mitogen-activated protein kinase 3)
- YES1 (YES proto-oncogene 1, Src family tyrosine kinase)
- RAB3B (RAB3B, member RAS oncogene family)
- CCNB1 (cyclin B1)
- INS (insulin)
- ACVR2A (activin A receptor type 2A)
- DNTT (DNA nucleotidylexotransferase)
- GAS6 (growth arrest specific 6)
- ITPR3 (inositol 1,4,5-trisphosphate receptor type 3)
- HSF1 (heat shock transcription factor 1)
- GPX2 (glutathione peroxidase 2)
- ITPR1 (inositol 1,4,5-trisphosphate receptor type 1)
- TNFRSF11A (TNF receptor superfamily member 11a)
- PRSS1 (serine protease 1)
- ACTR2 (actin related protein 2)
- POU5F1B (POU class 5 homeobox 1B)
- USP9X (ubiquitin specific peptidase 9 X-linked)
- SYT1 (synaptotagmin 1)
- PRSS3 (serine protease 3)
- RAP2B (RAP2B, member of RAS oncogene family)
- RYR3 (ryanodine receptor 3)
- SAR1A (secretion associated Ras related GTPase 1A)
- ARF3 (ARF GTPase 3)
- CPA6 (carboxypeptidase A6)
- PLAT (plasminogen activator, tissue type)
- RAB1B (RAB1B, member RAS oncogene family)
- IFI30 (IFI30 lysosomal thiol reductase)
- ALB (albumin)
- SIL1 (SIL1 nucleotide exchange factor)
- BMP1 (bone morphogenetic protein 1)
- CST4 (cystatin S)
- MYH2 (myosin heavy chain 2)
- VAMP1 (vesicle associated membrane protein 1)
- FURIN (furin, paired basic amino acid cleaving enzyme)
- DNM2 (dynamin 2)
